Disease: peanut allergy
Species: Rattus norvegicus
Database: Alliance of Genome Resources disease annotations
Description: A legume allergy that is an allergy or hypersensitivity to dietary substances from peanuts causing an overreaction of the immune system which in a small percentage of people may lead to severe physical symptoms.
Identifier: DOID:4378
Synonyms: allergy to peanuts; groundnut hypersensitivity; peanut allergic reaction; peanut allergies; peanut hypersensitivity
Parent terms: is a legume allergy
Evidence codes: IEA electronic annotation

Associated genes (1):
- Il13 (interleukin 13): implicated via orthology, IEA based on IL13 (Hsa)
